# D-ribose catabolic process

Organism: Xenopus tropicalis
Source: Gene Ontology annotations
Aspect: biological process
Evidence codes: IEA electronic annotation

The chemical reactions and pathways resulting in the breakdown of D-ribose (ribo-pentose).

Genes annotated directly (1):
- rbks (ribokinase): acts upstream of or within, IEA

Identifier: GO:0019303
Synonyms: D-ribose breakdown; D-ribose catabolism; D-ribose degradation
Parent terms: is a D-ribose metabolic process; is a pentose catabolic process
